positive regulation of metanephric cap mesenchymal cell proliferation
Homo sapiens, Harmonizome dataset GO Biological Process Annotations

Any process that increases the frequency, rate, or extent of metanephric cap mesenchymal cell proliferation. Metanephric cap mesenchymal cell proliferation is the multiplication or reproduction of metanephric cap mesenchymal cells, resulting in the expansion of the cell population. A metanephric cap mesenchymal cell is a mesenchymal cell that has condensed with other mesenchymal cells surrounding the ureteric bud tip. (Gene Ontology, GO_0090096)

Link: http://amigo.geneontology.org/amigo/term/GO:0090096
Set type: biological process
Association: gene-biological process associations from curated gene annotations
Measurement: association by literature curation

Genes (1):
MYC
